microRNA set: UBC13-UEV1A complex (GO:0035370)
Species: Mus musculus
Database: miEAA, GO Annotations indirect mature

microRNAs (12):
- mmu-miR-1195
- mmu-miR-149-5p
- mmu-miR-15a-5p
- mmu-miR-181a-5p
- mmu-miR-1928
- mmu-miR-221-3p
- mmu-miR-222-3p
- mmu-miR-3060-3p
- mmu-miR-3089-5p
- mmu-miR-376c-3p
- mmu-miR-665-3p
- mmu-miR-804
